Organism: Homo sapiens
Source: Harmonizome dataset GAD High Level Gene-Disease Associations (part 2 of 2)
Set type: disease
Association: gene-disease associations curated from genetic association studies
Measurement: genetic association by data aggregation from genome-wide association and other genetic association studies

Genes, continued:
ZNF75A, TIAM1, FRMD1, GLCE, MCM6, CSH1, ATP8A2, ATP8A1, FDX1, AFM, IL5RA, ATXN7, RRAD, TRPC6, TRPC4, NOD2, TCF7L1, DDO, TERC, CASP9, SRP14, IFNAR1, IRAK1, PDLIM5, RYBP,
HGF, TNNI1, GAN, GAL, GFRA2, GLUD1, UGT1A8, UGT1A4, UGT1A3, CD40LG, HOMER3, AKR1C4, PPP1R9A, EPS8L3, HMGCL, HTR5A, IKBKB, PLAGL1, ROBO1, SLC26A2, SLC26A6, PEMT, PPP3R1, SCG2, GIP,
NAB1, AKAP12, ADAMTS5, ADAMTS6, TERF2IP, FGD3, UCN, SLC6A6, FGF23, MPST, PLEK, SPOCK3, TNFRSF13B, GCLM, PDE6C, SOX2, TSHB, LY86, ADCYAP1R1, ABCC6, HRH4, COL4A1, IPO11, EIF2B4, SMOC1,
SRC, SRI, SRR, PIGL, GPR6, CRY1, LTC4S, ANGPT1, SYCP1, ANOS1, TBX22, SHC1, SELENOS, KLF16, KLF15, FLG, PTPRR, NKX3-1, PRKAG1, ELAVL2, E2F4, LIPF, IL12RB1, CAPN13, MLLT3,
NKX2-2, OASL, PTPRB, PTPRJ, DMP1, TLE3, TLE2, LTBP2, VIP, SNX25, ZBTB16, ITK, HPRT1, CHRD, AMBP, DAO, BBS1, BBS2, BBS4, PIK3CG, MAX, AASS, GAS2, AMHR2, POLR2A,
ACP2, GLA, HLA-DRA, MTMR9, CDK5, SUPT3H, ANLN, COL23A1, RUNX3, PLCB1, AMY2A, COG5, MNAT1, SEMA3A, C1QTNF6, LEPROTL1, MIS18BP1, EXOC3L4, CCR3, DHCR7, CACNG2, PABPC4, PTPRN2, SLC10A1, ID4,
SAA2, POR, BCKDHB, SOCS1, IL1R2, HIVEP1, ARHGAP15, ARHGAP10, RING1, ARMC12, FRK, PNPLA1, SFPQ, RBMS1, SOAT2, DLK1, PTK2B, CSF3, CNTN3, TXNRD2, CDKL1, FBXO25, IQGAP2, BMPR2, MS4A3,
KDR, PRDM6, VPS33B, GPM6B, DYSF, LAMA1, HTR3B, CYP2A7P1, SELL, CARM1, SYNPR, BDKRB1, CYP4F2, ASB7, DECR1, SLC1A4, SLC1A6, SLC1A1, SLC2A3, CEACAM1, PKD2L1, FMO3, STX1A, DUSP4, RBL2,
GLP1R, KIR2DL1, SPIB, GPR39, TBCE, AK5, IGL, PARVA, HPS5, STAT4, BMPR1B, SUCLG2, TMOD1, CD2AP, CPS1, SULT1B1, OPA1, ITGA8, ITGA9, ITGA6, CHST1, ITGAX, ART3, CADPS2, CRTAP,
CFB, PTPN12, HOXA13, HOXA11, HOXA10, TAGLN, PDK1, EBP, DDIT3, SLC36A2, FHOD1, TAP1, TAP2, MACROD2, SLC18A2, B3GALT5-AS1, SLC17A6, SLC17A7, SLC17A2, ITCH, ZNF302, PPP3CA, ADRA2C, SCHIP1, SMPD3,
IL18RAP, PLA2G6, PLA2G5, KRTAP1-3, FKBP1A, FERRY3, WNT1, UFD1, BOK, LMX1B, GBX2, PCSK6, PCSK5, TMC5, WNT10A, LAMB1, GJB6, PYY2, CDC42EP5, IL21, ADCY1, ADCY2, ADCY8, XRCC3, XRCC4,
MACROH2A2, KCNA7, KCNA5, PLA2G2A, PLA2G2E, PLA2G2D, PLA2G2F, LHPP, HES1, CLMN, SERPINB8, SERPINB1, TRL-TAG1-1, SLC7A6, RIN3, RIN2, RIPK1, SPART, ADGRL4, SLITRK2, FOXF2, CLUL1, INMT, KRTAP3-2, LINC01551,
GLDC, ROS1, MARK1, EFCAB14, NKX6-1, AIF1, AGPS, OR13G1, ORM1, CALY, TRIM9, TRIM6, CSF1R, SSX2IP, SPAST, CDH20, CDH22, PPP6C, CEP128, TCAP, FMR1, RGS3, MLYCD, CD28, MRPS9,
TMEM242, CTRB1, SOS2, GNMT, HSD11B2, LHX3, LHX4, SLC38A3, OCA2, YBX3, NCOA7, NCOA4, SCN1A, IDI1, NID2, SOSTDC1, HOXA7, HOXA6, HOXA5, HOXA3, HOXA2, IGLL1, HOXA9, MTX2, CTSH,
CTSD, CTSG, CTSS, GLUL, GPR65, POGK, SDS, PNLIP, LYN, MUCL3, NFKBIB, NR5A1, DLX5, DLX6, DLX1, CRHBP, FXR1, FXR2, DEFA3, NRP2, DMRT3, YWHAQ, ROCK1, PLD1, PPIF,
PPIE, CFDP1, PIR, AMT, GLRB, EPHA8, COL9A2, ARL6, TG, NECTIN1, SLC17A8, LINC00523, SLC4A5, SLC4A1, SLC4A2, KNTC1, KCNA10, MAT1A, RAN, FGR, FGG, CEL, IL9R, SNCAIP, SCN9A,
ABCB6, ABCB5, MAML2, MAML3, OSBP2, LRP8, MAP2, HLA-DQA2, TBX2, CHRNA1, XBP1, TRAPPC8, NADSYN1, CDCA3, RELB, RELA, TEX15, NTF4, EGR2, EGR3, EGR1, KIAA1210, COL6A1, PCM1, MRPL15,
RNF121, NBN, UBE2J2, THBD, CNGB3, AUH, DOCK2, GRIN3B, LIN7C, FADD, PCDH18, PCDH19, TSBP1, VTI1A, TEKT3, SEC14L2, COMP, VPS26C, LTA4H, KCNN3, NUP153, MAPK8, STAT5B, STAT5A, SERPINA6,
ANP32A, HPSE2, TAT, MUC15, RASGRP2, COX7B2, P2RY12, WNT7A, OSCAR, BUB3, FOXE1, APBB1IP, VARS2, PREP, GLG1, ENTPD5, ENTPD1, TNFRSF10A, KIF3A, SEL1L, CGB5, EMP1, WDR7, WDR5, COX6A1,
POU2AF1, MAB21L1, HSD17B7, PSKH1, IL36R, CKS2, ACADSB, SLC12A4, DPM3, CREG2, CDH19, HTR1E, HTR1F, CPA6, ABL2, SLC6A12, CD53, CD5L, HIPK2, FRAT2, SC5D, MTIF2, SH3BGRL, PINK1, RPS6KB1,
TRADD, DNMT1, HOXD8, HOXD4, HOXD1, HOXD3, CDK11A, TNP1, SLC6A11, HMGCS1, HMGCS2, KIAA1328, FBP1, DVL2, WFDC9, INHA, ITM2A, UGT8, ACVR1, CAMK2A, PRKDC, LHFPL2, TLL1, KLF3, KLF1,
KLF8, MRPL42P2, MAP3K13, PHGDH, NODAL, UGT2B15, MRPS18A, AMOTL1, VPS52, DDHD1, EPRS1, DUOX1, RAB22A, CYP2A7, MFHAS1, NOX1, NOX4, PGS1, GCH1, HSPA1A, ELP1, PTGIS, HSPA13, CRTAC1, ICAM3,
VNN1, RETNLB, UHRF1, TSLP, RB1, DLL3, AQP2, AQP8, ADORA1, SPANXC, FHL1, RAD51B, COL21A1, GRK4, KLHL6, TNXB, SERPINB12, ADGRA3, OTC, DAPK1, TNR, UBL3, STK10, GPR15, PLXNC1,
MYBBP1A, MT2A, PSMD7, PSMD1, OR5E1P, DKK4, DKK3, RABGGTA, HDAC3, CST1, CSTA, TM7SF2, ATIC, HDAC11, IKBKG, ZBP1, RARG, SYN1, NPY4R, COL18A1, OPRK1, UBE2L3, SLC14A1, SLC13A2, SLC13A3,
PLAT, BCL6B, RNF111, H19, CCN3, SMAD7, TCEA2, SHOX2, CHFR, HBE1, IGFBP7, CYP8B1, KIR2DS2, BRD2, CSF2RB, GAB2, GAB1, ZSCAN9, CALCRL, OLR1, EFHC1, ABCG1, PLSCR2, PRKACA, SPG7,
KCNK3, NUP160, DAZL, CCL25, CTF1, ACRV1, MYF5, MYF6, MYOD1, ICMT, FDCSP, ATP6V0A4, ATP6V0A2, MATN1, MATN2, DACT1, PRF1, GRK3, FOXP2, GP1BA, UBE2D3, EDNRA, APOF, FBXO32, PTPRZ1,
HGFAC, NGF, NEK4, NEK2, KEL, ECE1, ACADVL, KIR3DL1, KIR3DL2, KIR3DL3, HS3ST4, PHOSPHO1, ZP2, MANEA, HTR2B, MATCAP2, ATP5PO, ME3, MPZL1, CPO, CYP46A1, HHIP, GRIA3, ARIH1, FUS,
ONECUT2, MTO1, MUC5AC, ELN, KPNA4, FRS2, B4GALT1, FCN1, SULT2B1, NAV2, TAF3, FOSB, KARS1, ITPRID2, LSS, PDGFRB, PDGFRA, RELCH, AGRN, ACSM1, NTSR1, BAG3, ABHD3, AKAP11, MAPK10,
FZD9, TARBP1, WDFY1, SLC27A3, TBCA, SLC24A4, ITLN2, ITLN1, TFIP11, CDH8, BMP2K, MAEA, AHCY, PARG, TIMP2, EPO, PSORS1C1, PSORS1C3, SEMA7A, DDX6, HLA-E, IPO5, GABPB2, JPH3, TYK2,
TANK, MST1, CYP2A, MSTN, FUT3, PNMT, FUT8, SF1, PAFAH1B2, GH2, MT1E, MT1A, ETS2, ETS1, CHRM5, CHRM4, MGAT5, CBFA2T3, SHMT2, KIF26A, TNRC18, JUN, MOXD1, IGHMBP2, GSK3A,
ZBTB1, GPBAR1, KCNJ10, KCNJ14, ID2B, LACTB, TNFRSF10B, CLCA1, AQP1, ERAL1, APOL5, APOL2, LCP1, GCM1, GCM2, XYLT1, RHAG, PKM, COL5A2, LAMP1, DUT, TRPM2, BCAS1, SLC8A3, GALNT12,
LIMK1, PTBP2, PIK3R2, NCAM1, CGA, PDGFB, SQLE, SPTLC2, ABCD3, ABCD2, KIR2DS3, KIR2DS1, KCNH2, OR2H1, HLA-DMA, SYTL4, SYTL2, IL10RB, CELSR1, CLCNKA, RRAS2, C4BPA, ARRB1, GPNMB, PSMA2,
AGPAT3, AGPAT1, FOXO3, UBR1, UAP1, LRIG1, PIAS1, ST18, DLG4, ADRA1B, GABRG3, GABRG2, GSTO1, HMGB1, GEMIN5, TGM1, TGM2, TGM5, GRIK4, SGSH, RNF141, CASK, CAST, ADAM22, TTF1,
CBR3, ANXA2, HUNK, SLC19A3, NXF2, HOXD12, HOXD13, HOXD10, PPP1R12A, MAP3K21, ZFYVE16, ANGPTL1, KCNK16, KCNK17, KCNK12, KCNK13, KCNK10, GPRC5D, HYOU1, PLA2G1B, DNAH8, CSTF1, HRAS, CDYL2, RARRES2,
ZNF408, FLNB, WNT5A, PAPSS2, HMMR, POLG, PSMD9, IL17F, PRC1, HOXD11, DDAH1, DDAH2, JAM2, JAM3, NLRP3, PSEN1, ASCL4, LOXL4, VIPR2, VIPR1, DEFB127, SLC25A21, SLC25A27, PSTPIP2, MAP4K3,
MAP4K2, NUMB, TFCP2, STAG1, BRAP, PLS1, PLS3, SSPN, IRX1, XPO7, SLIT2, PDE8A, MED1, TCF4, MDN1, PCBD2, PRDX6, AP3S2, AP3S1, PITX1, AXIN2, AXIN1, CD34, ORMDL3, KAT2B,
ADAMTS14, GALC, FCGR3A, EYA2, WFDC13, IGLV@, RCN2, RASGRF1, PRPF18, TRAF1, TRAF2, TRAF6, ESD, GRM5, GRM6, GRM3, HOXB6, HOXB5, CEP44, GK, TWIST2, MICB, DHRS2, HRG, EN1,
CYP4B1, SUGP1, COL25A1, FEM1B, FEM1C, MS4A6A, MAP3K1, MAP3K5, IL23R, ECPAS, FGF8, FGF7, FGF3, SDC4, CNTN2, DGKD, TECTA, FLOT1, APPBP2, MEAK7, EXOC5, TSPEAR, RAMP1, DHX33, NR4A3,
NR4A1, ABCC1, NDUFB6, EPHB1, TP53INP1, ZNF32, CYBRD1, SPAG9, TENM1, ARHGEF28, DSCAM, PRDM1, ABCA4, ABCA5, SPON1, EFNB2, TNFSF9, CHPT1, TNFSF4, SPTB, SNTG1, SNTG2, SUMF1, CORO2B, CORO2A,
SPACA1, SPACA3, CHRNB1, PLXNA4, MAP2K2, GYS2, ETV1, CDR1, SP1, UGCG, MTCL1, ATP1A4, ATP1A2, ATP1A1, DPYSL3, TMC3, ASGR1, VCX, PBX2, TUBG1, CLCN6, CLCN5, CLCN4, KIR3DS1, GALR1,
CHD1L, MYO1D, BCR, LGALS8, LGALS3, ILKAP, TAX1BP1, RASSF3, CAP1, TTC3, CHDH, PRDM16, PMVK, GRIN2C, GRIN2A, GRIN2D, NOVA2, NOVA1, IL2RB, TPCN2, BHMT2, SLC37A4, BFSP2, MMP26, MMP20,
B3GNT5, B3GNT3, COLQ, OXT, PTK7, PARD6A, DAXX, GET3, UBE2I, GPAA1, MSI2, MGMT, RNF4, GNRH2, CDKN1B, CDKN1A, ADAT1, GNG11, SEC24D, PHEX, TIMMDC1, STX8, LGI2, TCP11, KIF25,
SMO, TRIM42, IVD, MTHFS, DTNA, DDOST, MCOLN1, HMGN4, MX2, MAD1L1, CCNE1, DAB2IP, MCC, NISCH, CRK, CR2, ASPSCR1, CR1, BMAL2, GABPA, KCNE2, DNASE1, USP13, MTA3, RPS6KA4,
SPP2, RAB23, SFMBT2, FBXW8, FBXW7, ETFB, GNAO1, GAPDH, TDRD3, TDRD5, MBTPS2, MBTPS1, TACC1, ATF4, PLPP1, KIAA0319, SDF2, PTGER4, PTGER3, B3GALT4, STK3, DRP2, GFPT2, SLC2A13, SLC2A12,
GSG1, PLSCR4, ABCG4, OXTR, SARS1, EPS8, TRA2A, TSC22D1, TSC22D3, HAS2, CA2, RAPSN, TRPV5, TRPV6, TRPV1, FGFR3, CXCL1, CXCL5, AVPR2, UBE2N, PTGFR, RPLP0P2, HIBADH, SLC26A11, PATJ,
MYD88, TNFAIP1, TNFAIP3, CSE1L, RFTN1, OR12D2, SLC39A1, REL, KIR2DL5A, RBM6, ARSB, HEXB, CEPT1, OGN, HCRTR2, SCN5A, ZNF239, ZNF236, MRE11, PMFBP1, VAMP3, VAMP2, VAMP4, VRK2, TNIP3,
MYOM1, FBXO5, SNTB2, CORO1C, MID2, MID1, YWHAZ, MIDN, PIBF1, FLI1, GPR20, SIRT3, SIRT4, MFAP3, HBS1L, SNAP23, TNFSF10, SFXN1, CCT2, ASPA, CIITA, SSTR5, SSTR4, LDLRAP1, LBH,
ATP1B4, ATP1B2, TFB1M, SNX7, TIMELESS, GABRA3, EP300, HMGA1, SLC30A1, EML1, SH3BGRL2, OLFM1, APEX1, KMT2A, NSMF, XCL1, RPP30, BATF, PML, MPPE1, FOLR2, LILRB4, KREMEN1, OLIG3, NOL3,
OLIG1, TCL1A, TBR1, NUDT3, NUDT7, MEF2B, RPLP2, CSMD2, NINJ2, SLC16A8, ARHGAP33, ARHGAP35, BMP8A, BMP8B, SLC15A1, PRKAB1, PAX5, PAX1, PAX3, PAX9, DDR2, DSG2, KCNJ1, KCNJ4, CALN1,
FN3K, HBA1, NCOR1, RAP2B, HADHA, FAM3C, OSBPL2, SS18, LMO1, GJB2, ELSPBP1, CDKN2D, CCL1, CCL8, UBP1, AGTPBP1, SPIDR, EHHADH, NME7, EPB42, TIAM2, CSH2, OPRD1, PKMYT1, APLN,
SGPP1, NRAS, SBNO1, MRPL52, PPP1R1B, SIRPB2, SCARB2, TNFSF15, TNFSF14, USF2, TBX15, TBX19, TPD52, LAMC1, RWDD3, MDH1, TERT, CASP7, CASP5, CASP2, CASP3, CASP8, AKT3, PKD1L1, KRT20,
KCNB2, IFNAR2, IRAK2, IRAK3, ACVR1C, ACVR1B, SSTR1, SOX10, SOX13, C4A, PDLIM4, PDLIM1, ZDHHC8, TM4SF4, TM4SF5, BACE1, BACE2, CILP, ELMO2, ELMO3, WNT3A, PCDHB3, PITPNM3, PDYN, CPNE3,
GFRA1, ADAMTS15, NECTIN2, ISG20, CD163, TSGA13, MUC1, CRB1, AIG1, FIP1L1, AKR1C2, EPS8L2, TXNDC2, SLC16A10, HAVCR2, ARPC1A, CCN5, CCN6, ADK, DYRK1A, IMPA2, EXOG, CLU, INPPL1, PRPF31,
ZNF202, CST9L, ADGRE1, HPCAL1, TRH, SLC26A4, SLC26A5, SLC26A9, EFNA5, SCG3, AKAP10, CHRNG, CHRND, CHRNE, USP26, ADAMTS4, CDH1, CDH3, DSCR10, TREM1, SLC5A1, SLC6A1, SLC6A7, SLC6A5, ECT2,
ZCCHC2, SPOCK2, GCLC, MYO7B, CSRP3, PDE6H, MVD, SUCLA2, NFE2L1, P3H3, SCAND1, STK17B, CYB5R4, CYB5R2, BCAR1, SOX3, BBC3, SOX4, INHBC, INHBE, SDHAF4, NCALD, NPHP3, CD2, AACS,
ABCC4, ABCC5, RYR1, GOLGA1, GOLGA5, ENPP5, DNM2, RAD23B, SLC33A1, STRA13, ELF3, LDHD, LDHA, AIP, RNF13, COL4A2, HIBCH, MCF2L, MCM10, SIX2, SIX3, XPNPEP1, FLT3, GJA1, EIF2B5,
EIF2B2, TMEM14A, FOXL2, FER1L4, MYBL1, HABP2, NDRG1, SRL, EIF2AK2, PLAUR, PIGF, PIGH, COL19A1, PRLHR, AKAP7, CETN3, PCLO, DNAJC3, MECP2, CDK5RAP1, BAX, NEO1, SEC61G, ME1, ANGPT2,
DOT1L, ERBB2, ERBB3, PKNOX1, DPF3, VPS41, VPS4A, KLF13, MICAL2, MICAL3, MGC27382, DNMT3B, ZDHHC15, PRKAG3, ELAVL4, PTTG1, COL10A1, E2F1, HDC, COX7A1, ICA1, GSPT1, RNASE4, CDX2, OAS1,
OAS3, PTGFRN, PEX2, GNAI1, RPS11, RRAGB, PTPRS, TINF2, PTPRF, PTPRO, CACNA1G, TNFSF13B, TFPT, TFPI, LTBP4, LTBP3, CRAT, RAB11B, CLDN5, FIGN, IRF7, SNX24, ZBTB14, DHCR24, GUSB,
KIT, EDAR, CHODL, FOSL1, WASL, RHOBTB2, FNTA, FNTB, WNT11, DAP, BICD1, BBS7, ESM1, PIK3CD, NPHP1, CD48, CD47, CD46, CD40, PAK6, PAK5, PAK3, KCNG3, NUBP2, GAS1,
FYB1, FCER2, C11orf24, ARHGAP6, MRPL9, CERT1, GRB2, POLR2K, ATP12A, MSX1, CXCL12, CXCL14, CXCL16, ZIC5, ING3, ACP6, CACNA1S, GLS, SIM2, PRSS12, IFNLR1, MTMR2, OR11A1, SACS, STXBP3,
CDK6, RERE, PRKCE, PRKCD, KCNAB1, KAT14, PHKA2, ILK, IL3, OXR1, ADGRG1, TFEC, TFEB, DGUOK, SSBP3, SSBP2, GDF11, GDF10, RPH3AL, PDE1A, CBFB, TMEM9, ARNT, MC1R, APOBEC1,
SLC9A5, SLC9A3, MSMO1, TBX4, TBX5, AMY2B, OAT, COG3, GUCY1A2, SCN7A, C1QTNF5, KCNT1, LECT2, IGKV@, BPHL, MYOG, SLC12A5, SLC12A7, SLC12A1, SLC12A8, SLC11A2, GABARAPL2, DVL1, GMPR, CDSN,
ZFP1, ATP2B4, AASDHPPT, ID2, ID1, GLI2, ORC5, ORC3, NR0B1, C2CD5, TACR1, ZMPSTE24, MRPL32, CYYR1, CHEK2, C9, C2, SOCS2, FAM217A, OPN4, HRES1, HIVEP2, PGRMC2, MINAR1, STARD3,
IL7R, TAS1R2, PLEK2, MGLL, PACSIN2, GPR88, GPR87, RBMS2, GDF9, GDF3, GDF2, GDF1, GDF7, WNT9B, RFXANK, SLC35A5, ASIC3, KIAA1614, METTL1, PDPK1, ACE2, PRG4, SOAT1, LTF, PROM1,
CSF1, CDC42BPA, TXNRD1, CNGA3, PCCB, KIFAP3, CST3, SYT11, MYB, METAP1, HADH, AMOT, ALDH9A1, GATA6, GATA4, GATA2, GATA1, CCND2, ABCA8, TAF15, LAMA3, LAMA4, HS2ST1, CCN1, TEX261,
ADORA2A, AATF, LMTK1, UGT2B4, NGEF, MRPS18CP4, SCAMP2, TSPAN7, SERAC1, THBS1, IDDM4, IDDM3, IDDM8, HSPA2, HSPA8, LIFR, TTR, TAFAZZIN, PELI1, RDH5, ASB1, PAPOLG, ZSCAN31, CYP51A1, KIF5B,
MASP2, IFNGR1, PPP1R17, TAPBP, UGT1A10, ACYP2, ACSL4, HR, NEBL, COL3A1, ASH2L, RGMA, F11R, SLC1A7, SLC1A2, TBC1D32, ADD2, FMO2, FMO1, JADE2, LSM3, ELOVL6, ELOVL5, AMY1A, AMY1B,
DUSP9, RBL1, HEY1, MTF1, BMP10, BMP15, SP110, HOXC13, KIR2DL2, KIR2DL4, HTRA1, HTRA3, PEA15, BZW2, CXCL13, ADGRG5, ADGRG3, PLEKHA2, TRPC5, MYH9, PNLIPRP2, GNRHR2, ALX4, GPR37, SCEL,
BCCIP, CAPN5, CAPN3, DLEU1, SEPTIN10, PRRC2A, PIM1, FKBP4, FKBP7, PANK4, NFASC, GPX5, KIF13B, MCHR2, USP2, BGN, NIN, MYO5A, GBP2, ARX, MAP3K14, HAO1, ZNF71, BTBD1, ATRN

Gene list: metabolic
